filamin binding
Xenopus tropicalis, Gene Ontology annotations

Binding to a filamin, any member of a family of high molecular mass cytoskeletal proteins that crosslink actin filaments to form networks and stress fibers. Filamins contain an amino-terminal alpha-actinin-like actin binding domain, which is followed by a rod-domain composed of 4 to 24 100-residue repetitive segments including a carboxy-terminal dimerization domain.

Identifier: GO:0031005
Synonyms: filamin C binding; filamin-B binding
Parent terms: is a cytoskeletal protein binding
Aspect: molecular function
Evidence codes: IBA biological aspect of ancestor; IEA electronic annotation

Genes annotated directly (3):
- rflna (refilin A): enables, IEA; IBA
- rflnb (refilin B): enables, IEA; IBA
- fblim1 (filamin binding LIM protein 1): enables, IBA
